# secretory granule lumen

Organism: Homo sapiens
Source: Harmonizome dataset GO Cellular Component Annotations 2025
Set type: cellular component
Association: gene-cellular component associations from curated gene annotations
Measurement: association by literature curation

The volume enclosed by the membrane of a secretory granule. (Gene Ontology, GO_0034774)

Genes (317):
FCN1, SRP14, OSTF1, TEX264, ARHGAP9, PSMD14, PF4, CLEC3B, PGAM4, GSTP1, AMPD3, PSMB1, CDA, RNASET2, COTL1, NHLRC3, HEBP2, HSPA6, FGR, SLPI, F5, ARSA, RARRES2, GM2A, PPBP,
TXNDC5, GTPBP2, TRAPPC1, CYB5R3, PRSS57, ADM, SPTAN1, SLC48A1, GSN, ALAD, MAPK1, UCMA, VCP, PTGES2, FAF2, DSN1, RETN, PRDX4, LEFTY2, ANKRD44, PLG, DDX3X, MVP, ACTR2, SERPINB1,
GLB1, SELENOP, PDGFB, FTL, CAB39, APOH, MNDA, VCL, APP, EGF, ACTN4, CHIT1, NFKB1, ADA2, AOC1, FOLR3, HOOK3, PA2G4, PSMD11, APRT, GAS6, LOC112694756, IST1, GNPDA1, HPSE,
AGL, PYGB, TIMP2, POMC, CAP1, DBH, VWF, VTI1B, QSOX1, FGB, SERPING1, TOLLIP, LCN2, PSMD2, SPARC, SERPINE1, PRKCD, ACTN1, TIMP1, SCCPDH, TF, APOOL, PSMA5, HRNR, CYRIB,
DOCK2, LTF, PRTN3, HSPA8, OLA1, TMSB4X, ANXA2, PSMA2, CTSH, NHLRC2, MMP8, VEGFC, VEGFA, S100P, KNG1, S100A11, GSDMD, PGM2, ACTR1B, LGALS3BP, OLFM4, XRCC6, PTX3, AIFM2, DBNL,
CYFIP1, FGA, ORM1, GYG1, ALDOC, CLU, TCN1, PSMD7, IGF1, TGFB3, CCT2, F8, CRISPLD2, CHAMP1, ORM2, IMPDH1, LYZ, CTSW, DNASE1L1, ARMC8, C1QTNF1, PYCARD, GCA, ROCK1, APAF1,
PYGL, FABP5, COMMD9, FRK, PIKFYVE, ACTN2, CPPED1, ISLR, C6orf120, MAGED2, GRN, DYNC1H1, PFKL, GHRL, S100A8, AZU1, PTPN6, PDXK, PSMC3, PPIE, TOR4A, GDI2, SERPINA3, BIN2, DEFA4,
TIMP3, HEXB, IDH1, C1orf35, TGFB2, BPI, LRRC7, PPIA, ACAA1, PDGFA, CTSZ, CCT8, RNASE2, TTR, PROS1, FN1, JUP, NIT2, ARPC5, CREG1, SRGN, FERMT3, PKM, PSMD6, SERPINA1,
DPP7, DLC1, FBF1, GUSB, PPY, NAPRT, GLYAT, PCSK1, FUCA1, C3, S100A9, MAPK14, VEGFD, F13A1, SOS1, CHI3L1, B2M, ITIH3, PRSS2, EEF2, XRCC5, LRG1, S100A7, SDCBP, DNAJC3,
CFP, INS, DYNLT1, CSNK2B, GHDC, HSP90AA1, TGFB1, HMGB1, DEFA1, A1BG, SERPINB3, PGLYRP1, EEF1A1, EPX, CAND1, CEP290, ELANE, GMFG, PAFAH1B2, ITIH4, ACTR10, PRDX5, ALOX5, GCG, SGPP2,
AHSG, UNC13D, PSMD3, DERA, PSMD12, GNS, RAB27A, ARHGAP45, CTSC, KPNB1, QPCT, IMPDH2, TUBB4B, APOA1, PADI2, HSP90AB1, PSMC2, ECM1, PSMD13, CTSA, ATG7, MPO, SCG3, CXCL1, GALNS,
IGF2, NPC2, A2M, HUWE1, EGFL7, CNN2, SERPINA4, AGA, SERPINF2, OSCAR, VEGFB, CRISP3, CRACR2A, ILF2, MAN2B1, FUCA2, TUBB, PLAC8, CDC37L1, PCYOX1L, GGH, ACLY, MMRN1, NAT8, DEFA3,
PSMD1, S100A12, RNASE3, ERP44, STK11IP, DEFA5, CTSD, FAM3C, VAT1, CTSG, THBS1, PSMB7, FGG, CANT1, TINAGL1, NME2, CSTB

Link: http://amigo.geneontology.org/amigo/term/GO:0034774
